Organism: Caenorhabditis elegans
Source: Gene Ontology annotations
Aspect: cellular component
Evidence codes: IBA biological aspect of ancestor; IEA electronic annotation

Genes annotated directly (3):
- yju-2 (Splicing factor YJU2): part of, IBA; IEA
- prp-19 (Pre-mRNA-processing factor 19): part of, IBA
- rbm-22 (Pre-mRNA-splicing factor RBM22): part of, IBA

GO term: U2-type catalytic step 1 spliceosome
A spliceosomal complex that is formed by the displacement of the U1 and U4 snRNPs from the precatalytic spliceosome; the U2, U5 and U6 snRNPs remain associated with the mRNA. This complex, sometimes called the activated spliceosome, is the catalytically active form of the spliceosome, and includes many proteins in addition to those found in the U2, and U5 and U6 snRNPs.
Identifier: GO:0071006
Synonyms: major catalytic step 1 spliceosome; U2-type activated spliceosome
Parent terms: is a U2-type spliceosomal complex; is a catalytic step 1 spliceosome
